ZNF704 (zinc finger protein 704)
Homo sapiens, ChEA3 tissue library, osteoblast

Content: genes co-expressed with the factor in samples of this tissue

Co-expressed genes (300):
ECRG4, COL14A1, ACSBG2, PLCE1, GMNC, RSPO2, NANOS1, ALDH3A2, SLC2A12, ADCY2, TFAMP1, NPNT, MYCN, IGFBP5, MLXIPL, AHCYL2, PRSS51, PRDM6, FRMD4B, EYA4, CPA1, FGF7, RCAN2, LGR5, HMCN1,
C3orf22, ZC3H12B, NEO1, GALNT1, RAMP3, COL4A3, ZNF664, TMOD3, MEGF9, ST6GALNAC2, ALCAM, FOXP2, FXYD1, CDC50B, ALDH3A1, CYYR1, SBSPON, LGI1, CCT7P1, PTPRK, SNX21, ITIH5, CHRNA6, JAKMIP3, SEMA5B,
USP25, GHR, ANK2, FAM90A10, OLFML2A, CAMK1D, KAZN, ZNF204P, HLF, DOK6, PDZD4, AC018892.9, AC009961.5, CCPG1, DNM1P48, IGLV4-60, LL22NC03-75A1.9, PCMTD1P3, RP11-121C1.1, RP11-142L4.2, RP11-4M23.7, RP11-627D16.2, RP4-738P15.4, RP11-175I6.1, RP11-5G18.2,
RP11-642E20.2, TLL2, SULF2, CPAMD8, RP11-73B2.6, PIEZO2, FOXC1, PSMA3P1, Z95704.3, RP1-37N7.6, NAB1, EIF1P1, SLC23A2, FXYD4, ECM2, THEM5, ARHGAP21, NKAIN2, CYBRD1, KCNIP1, RP11-96C23.11, PGAP1, SESTD1, TMEM170B, FAM8A1,
STRCP1, SYBU, RCBTB2, ABCA3, MYLK4, BMS1P3, PALMD, CHRD, ZMAT1, CYP26B1, HDAC4, PROSER2, CNTNAP2, PVALB, RIMS3, BMPR1A, RAET1E, SLC30A4, TRAM1, CYP4X1, CHPT1, NDUFB4P9, C11orf87, PDE5A, RP11-310H4.6,
CPO, KRT87P, SESN3, FAT4, RALGPS1, TNXB, INSYN1, KLHDC7B, ITGBL1, CCNI, FLRT3, GAB1, MDGA1, SLC35G1, LEPR, MID1, HMGB1P16, FGF9, OLFML1, TCEA1, ZMAT3, ZBED3, GUCY1B1, RP11-212D19.5, TEAD1,
PER3, HSPA8P13, CYP2U1, ZNF181, DCUN1D1, SERAC1, OMD, MYLIP, AMACR, DAPK1, RGS5, SLC47A1, OSGIN2, KCND3, COL21A1, GABPA, ARHGAP5, SAMD5, ROCK2, ROBO2, CEP68, SLC30A1, RNF13, GPR78, IGF1R,
JAM3, TOX, EIF2AP4, FAM135A, UBTD2, ANO2, CROT, PCDHB4, RBMS1, PCARE, TSPAN3, OCLN, SGMS1, MYO5B, RP11-281O15.2, SGK2, TMEM74, RAVER2, RP1-69E11.3, GJE1, LMBRD1, CLIP4, RP5-1092L12.2, TTC9, FAM13B,
IL1RAP, PCDHB13, ABCC2, SETBP1, INPP4A, MGAT3, FGF14, ANKRD6, TMEM50A, PTPRG, CCDC172, FAM13C, MROH8, PRTN3, GUCY1A1, MTNR1B, KIF28P, PREPL, DKK2, DIRAS2, MBP, ZNF10, FMOD, GMDS, ENTPD8,
INS-IGF2, SLC4A4, KIAA0232, SEC22C, NT5C2, HIGD1AP11, SLC5A9, TIMP2, GPLD1, RP11-141C7.2, ZNF621, AUTS2, MYO6, AC099799.1, OVGP1, NHLRC2, SLC12A1, HEATR5A, SENP7, ADAMTS3, NEK1, AHR, ULK2, PTGER4, ZNF615,
RIMS4, PPM1H, MTCO1P27, KLF3, PLEKHA1, CFAP57, TMOD2, TGM5, PLCL1, FAM90A11, ERCC6, WDR35, IFT38, GNAL, C6orf89, RGS11, PSAT1, TTBK2, RHPN1, NDUFA3P1, LAMP5, ZNF302, DPY19L4, ADAMTS5, DCST2,
EMC2, KCNA4, ZIC4, VWA5A, TUBBP6, C22orf23, MFAP5, PEAK1, SIX4, MR1, TNP1, CCDC39, PALM, ZNF705B, OBP2A, RP11-795F19.5, DLG2, RP11-50B3.1, DPP8, CNTNAP5, GTF2I, PCDHGA10, RDH10, PDCD4, EGFL6
